Organism: Drosophila melanogaster
Source: Gene Ontology annotations
Aspect: biological process
Evidence codes: IMP mutant phenotype

Genes annotated directly (1):
- ClC-a (Chloride channel-a): involved in, IMP PMID:25228763

GO term: renal water transport
The directed movement of water (H2O) by the renal system.
Identifier: GO:0003097
Parent terms: is a renal system process; is a water transport; part of renal water homeostasis
